Organism: Homo sapiens
Source: miEAA, miRPathDB Reactome mature

microRNAs (5):
hsa-miR-7109-3p, hsa-miR-433-3p, hsa-miR-152-3p, hsa-miR-140-5p, hsa-miR-4643

microRNA set: FGFR3c ligand binding and activation
